# anxiety disorder

Organism: Xenopus tropicalis
Source: Alliance of Genome Resources disease annotations
Evidence codes: IEA electronic annotation

A cognitive disorder that involves an excessive, irrational dread of everyday situations.

Associated genes (57):
- adra2a (adrenoceptor alpha 2A): implicated via orthology, IEA based on Adra2a (Rno)
- apcs.2 (amyloid P component, serum, gene 2): marker via orthology, IEA based on CRP (Hsa)
- apcs.3 (amyloid P component, serum gene 1): marker via orthology, IEA based on CRP (Hsa)
- arc (activity-regulated cytoskeleton-associated protein): implicated via orthology, IEA based on Arc (Rno)
- avp (arginine vasopressin): implicated via orthology, IEA based on Avp (Rno)
- avpr1b (arginine vasopressin receptor 1B): implicated via orthology, IEA based on Avpr1b (Rno)
- bdnf (brain-derived neurotrophic factor): marker via orthology, IEA based on Bdnf (Rno)
- cnr2 (cannabinoid receptor 2): implicated via orthology, IEA based on cnr2 (Dre)
- creb1 (cAMP responsive element binding protein 1): marker via orthology, IEA based on Creb1 (Rno)
- crhbp (corticotropin releasing hormone binding protein): implicated via orthology, IEA based on CRHBP (Hsa)
- crp.1 (C-reactive protein, pentraxin-related, gene 1): marker via orthology, IEA based on CRP (Hsa)
- crp.2 (C-reactive protein, pentraxin-related, gene 2): marker via orthology, IEA based on CRP (Hsa)
- ctnnd2 (catenin delta 2): implicated via orthology, IEA based on CTNND2 (Hsa)
- cyp3a4 (cytochrome P450 family 3 subfamily A member 4, gene 1): implicated via orthology, IEA based on Cyp3a2 (Rno)
- cyp3a4.2 (cytochrome P450 family 3 subfamily A member 4, gene 2): implicated via orthology, IEA based on Cyp3a2 (Rno)
- cyp3a5 (cytochrome P450 family 3 subfamily A member 5): implicated via orthology, IEA based on Cyp3a2 (Rno)
- drd2 (dopamine receptor D2): implicated via orthology, IEA based on DRD2 (Hsa)
- elk1 (ELK1, member of ETS oncogene family): marker via orthology, IEA based on Elk1 (Rno)
- esr2 (estrogen receptor 2): implicated via orthology, IEA based on Esr2 (Rno)
- fntb (farnesyltransferase, CAAX box, subunit beta): implicated via orthology, IEA based on FNTB (Hsa)
- gad1 (glutamate decarboxylase 1): implicated via orthology, IEA based on GAD1 (Hsa) | marker via orthology, IEA based on Gad1 (Rno)
- gdnf (glial cell derived neurotrophic factor): implicated via orthology, IEA based on GDNF (Hsa)
- hcn1 (hyperpolarization activated cyclic nucleotide gated potassium channel 1): implicated via orthology, IEA based on Hcn1 (Rno)
- hdac2 (histone deacetylase 2): implicated via orthology, IEA based on Hdac2 (Rno)
- homer1 (homer scaffold protein 1): implicated via orthology, IEA based on Homer1 (Rno)
- htr1a (5-hydroxytryptamine (serotonin) receptor 1A, G protein-coupled): implicated via orthology, IEA based on HTR1A (Hsa), Htr1a (Mmu) | marker via orthology, IEA based on Htr1a (Rno)
- htr1b (5-hydroxytryptamine (serotonin) receptor 1B, G protein-coupled): implicated via orthology, IEA based on Htr1b (Rno)
- htr2c (5-hydroxytryptamine (serotonin) receptor 2C, G protein-coupled): implicated via orthology, IEA based on Htr2c (Rno)
- htr7 (5-hydroxytryptamine (serotonin) receptor 7, adenylate cyclase-coupled): implicated via orthology, IEA based on Htr7 (Rno)
- l1cam (L1 cell adhesion molecule): marker via orthology, IEA based on L1cam (Rno)
- lef1 (lymphoid enhancer binding factor 1): implicated via orthology, IEA based on lef1 (Dre)
- LOC100487054 (cytochrome P450 3A29): implicated via orthology, IEA based on Cyp3a2 (Rno)
- LOC100487846 (cytochrome P450 3A8): implicated via orthology, IEA based on Cyp3a2 (Rno)
- LOC100490072: implicated via orthology, IEA based on spaw (Dre)
- manea (mannosidase, endo-alpha): implicated via orthology, IEA based on MANEA (Hsa)
- mc4r (melanocortin 4 receptor): marker via orthology, IEA based on Mc4r (Rno)
- ncor1 (nuclear receptor corepressor 1): implicated via orthology, IEA based on Ncor1 (Rno)
- nodal1 (nodal homolog 1): implicated via orthology, IEA based on spaw (Dre)
- nodal2 (nodal homolog 2): implicated via orthology, IEA based on spaw (Dre)
- nodal3 (nodal homolog 3, gene 1): implicated via orthology, IEA based on spaw (Dre)
- nodal3.2 (nodal homolog 3, gene 2): implicated via orthology, IEA based on spaw (Dre)
- nodal3.4 (nodal homolog 3, gene 4): implicated via orthology, IEA based on spaw (Dre)
- nodal5 (nodal homolog 5): implicated via orthology, IEA based on spaw (Dre)
- nodal5.4 (nodal homolog 5, gene 4): implicated via orthology, IEA based on spaw (Dre)
- nodal5.5 (nodal homolog 5, gene 5): implicated via orthology, IEA based on spaw (Dre)
- nodal6 (nodal homolog 6): implicated via orthology, IEA based on spaw (Dre)
- npy (neuropeptide Y): implicated via orthology, IEA based on NPY (Hsa)
- ntrk2 (neurotrophic receptor tyrosine kinase 2): marker via orthology, IEA based on Ntrk2 (Rno)
- pomc (proopiomelanocortin): marker via orthology, IEA based on Pomc (Rno)
- sat1 (spermidine/spermine N1-acetyltransferase 1): implicated via orthology, IEA based on SAT1 (Hsa)
- scn1a (sodium channel, voltage gated, type I alpha subunit): implicated via orthology, IEA based on scn1lab (Dre)
- scn3a (sodium channel, voltage gated, type III alpha subunit): implicated via orthology, IEA based on scn1lab (Dre)
- slc18a2 (solute carrier family 18 member A2): implicated via orthology, IEA based on slc18a2 (Dre)
- slc6a4 (solute carrier family 6 (neurotransmitter transporter), member 4): implicated via orthology, IEA based on SLC6A4 (Hsa), Slc6a4 (Rno)
- sms (spermine synthase): implicated via orthology, IEA based on SMS (Hsa)
- tph2 (tryptophan hydroxylase 2): implicated via orthology, IEA based on TPH2 (Hsa); IEA based on Tph2 (Rno)
- tsc2 (TSC complex subunit 2): implicated via orthology, IEA based on tsc2 (Dre)

Further genes annotated to more specific terms (40):
- ache (acetylcholinesterase (Cartwright blood group))
- adcyap1r1 (adenylate cyclase activating polypeptide 1 (pituitary) receptor type I)
- ank3 (ankyrin 3, node of Ranvier (ankyrin G))
- bax (BCL2-associated X protein)
- bcl2 (B-cell CLL/lymphoma 2)
- casp1 (caspase 1)
- casp9 (caspase 9)
- cckbr (CCKBR cholecystokinin B receptor)
- cntnap2 (contactin associated protein 2)
- comt (catechol-O-methyltransferase)
- comt.2 (catechol-O-methyltransferase gene 2)
- crh (corticotropin releasing hormone)
- crh.2 (corticotropin releasing hormone gene 2)
- dbh (dopamine beta-hydroxylase (dopamine beta-monooxygenase))
- gnb3 (guanine nucleotide binding protein (G protein), beta polypeptide 3)
- gper1 (G protein-coupled estrogen receptor 1)
- grin2a (glutamate receptor, ionotropic, N-methyl D-aspartate 2A)
- hras (HRas proto-oncogene, GTPase)
- hspa5 (heat shock protein family A (Hsp70) member 5)
- htr2a (5-hydroxytryptamine (serotonin) receptor 2A, G protein-coupled)
- htr5a (5-hydroxytryptamine (serotonin) receptor 5A, G protein-coupled)
- LOC100135405 (uncharacterized LOC100135405)
- LOC100495198 (amine oxidase [flavin-containing] A)
- LOC100495918 (C-type natriuretic peptide 1)
- maoa (monoamine oxidase A)
- mbl2 (mannose binding lectin 2)
- mdm2 (MDM2 proto-oncogene)
- med12 (mediator complex subunit 12)
- ngf (nerve growth factor)
- nps (neuropeptide S)
- npsr1 (neuropeptide S receptor 1)
- nr3c1 (nuclear receptor subfamily 3 group C member 1)
- oprm1 (opioid receptor, mu 1)
- pdia3 (protein disulfide isomerase family A member 3)
- sigmar1 (sigma non-opioid intracellular receptor 1)
- slc6a2 (solute carrier family 6 member 2)
- slc6a3 (solute carrier family 6 (neurotransmitter transporter), member 3)
- slc6a4l (solute carrier family 6 (neurotransmitter transporter), member 4 like)
- wfs1 (Wolfram syndrome 1 (wolframin))
- znf462 (zinc finger protein 462)

Identifier: DOID:2030
Synonyms: anxiety; anxiety disorders; anxiety neuroses; anxiety state; neurotic anxiety state
Parent terms: is a cognitive disorder
Child terms with annotated genes: separation anxiety disorder (1); obsessive-compulsive disorder (9); neurocirculatory asthenia (6); generalized anxiety disorder (7); post-traumatic stress disorder (17); phobic disorder (3); panic disorder (11); acute stress disorder (23)
